Disease: achromatopsia
Species: Mus musculus
Database: Alliance of Genome Resources disease annotations
Description: A color blindness that is characterized by a congenital cone color vision disorder, the inability to perceive color and to achieve satisfactory visual acuity at high light levels has material basis in autosomal recessive inheritance.
Identifier: DOID:13911
Synonyms: ACHM; monochromatism
Parent terms: is a color blindness
Child terms with annotated genes: blue cone monochromacy (1); achromatopsia 6 (1); achromatopsia 2 (1); achromatopsia 3 (1); achromatopsia 7 (1); achromatopsia 4 (1)
Evidence codes: IEA electronic annotation; TAS traceable author statement

Associated genes (4):
- Cnga3 (cyclic nucleotide gated channel alpha 3): implicated via orthology, IEA based on CNGA3 (Hsa)
- Cngb3 (cyclic nucleotide gated channel beta 3): implicated via orthology, IEA based on CNGB3 (Hsa)
- Gnat2 (G protein subunit alpha transducin 2): implicated, TAS (Gnat2<cpfl3-2J>) | implicated via orthology, IEA based on gnat2 (Dre)
- Pde6c (phosphodiesterase 6C, cGMP specific, cone, alpha prime): implicated, TAS (Pde6c<cpfl1>) PMID:19887631; TAS (Pde6c<cpfl1>) PMID:11853768

Further genes annotated to more specific terms (3):
- Opn1mw (opsin 1 (cone pigments), medium-wave-sensitive (color blindness, deutan))
- Atf6 (activating transcription factor 6)
- Pde6h (phosphodiesterase 6H, cGMP-specific, cone, gamma)
